# Vascular Diseases

Organism: Homo sapiens
Source: Harmonizome dataset CTD Gene-Disease Associations
Set type: disease
Association: gene-disease associations by manual literature curation
Measurement: association by literature curation

Genes (3261):
TIMP1, SOD2, AHR, TNF, PKD2, EPO, ALDH2, ADM2, VKORC1, MYL9, MYLK, MTHFR, FBLN5, HGF, SLC12A3, GCG, TGFB1, CASP3, IL6, FOS, SERPINE1, VCAM1, CAT, CCL2, NOS3,
VEGFA, BCL2, CYP3A4, BAX, IL1B, PTGS2, SPP1, TP53, AGT, MAPK3, FAS, HMOX1, IL10, ABCB1, MMP2, REN, CYP1A2, FASLG, SOD1, EDN1, NOS2, ICAM1, IFNG, MAPK1, CDKN1B,
RELA, THBS1, CXCL8, JUN, AKT1, EGR1, CCN2, MAPK8, DDIT3, CYCS, CYBA, NPPA, LEP, CDKN1A, DUSP1, BCL2L1, CYP2C9, CRP, NR3C1, MMP9, NPPB, APOE, CYP1A1, GSK3B, EIF4EBP1,
NFKB1, FN1, SGK1, IL4, MYC, PRKCA, BDNF, IL1A, CASP8, C3, ABCC1, MMP3, NFKBIA, CASP9, PLAT, FGF2, F2, EDNRB, CEBPB, ABCB11, MAPK14, TGFBR2, INS, VWF, ATF4,
MPO, COL1A1, PARP1, NOX4, CYBB, FOSL1, BAD, F2R, CDK2, AGTR1, LTF, MAOA, NQO1, PPARG, LPL, TNFSF10, IGF1, S100A8, PRKCB, KLF4, GAD1, CD14, ACE, CCNA2, CYP2C19,
ABCC3, PCNA, HSP90AA1, XDH, VIM, HIF1A, PRKCD, CYP3A5, IRS1, STAT3, BMAL1, CCND1, ATF3, CSF2, CCND3, GSTP1, IL2, NPY, PPARGC1A, UGT1A1, IGFBP3, ERN1, NCF2, PF4, ABCG2,
CYP2E1, S100A9, CCNB1, CDK1, F3, PPARD, MYH7, ERBB2, CXCL10, PPARA, CALR, HSD11B1, NGF, ACTA2, ID2, CXCL1, EGFR, PRL, UCP2, TOP2A, PON1, ANKRD1, TLR4, LITAF, CXCL12,
CLU, NR1I2, CD151, GADD45A, AURKA, IER3, SREBF1, ABCC4, GCH1, NOS1, CYP1B1, COL3A1, GPX3, HSPA5, HDAC4, GPX1, COMT, CYP2C8, TH, ABCC2, CDH1, NCF1, SNCA, TJP1, CSF1,
MMP13, POR, SCNN1A, NR3C2, ALB, CTNNB1, CTSB, IL15RA, ANPEP, HSPA8, GCLC, SLC22A5, TNC, CASP6, CD44, IL18, PKM, IGF1R, TIMP2, CYP2D6, GJA1, NFKBIZ, PROS1, ALOX5AP, APEX1,
HMGB2, RAC1, KNG1, IL2RA, JAK2, GATA4, CP, MCL1, FAM107A, PLAU, FGA, UBE2C, NFE2L2, UGT2B17, RRM2, TXNIP, KRT8, ADIPOQ, NGEF, CREB1, MT1A, INHBA, UCP1, CCL5, HSPD1,
TAGLN, RB1, FASN, MTOR, HMGCS2, CD68, GPNMB, SERPINC1, ALAD, SERPINA3, RSAD2, SLC22A2, COL4A1, ARHGEF7, CCNE1, APP, CXCR4, CLDN1, ADCY7, NFATC3, CXCL2, MAP2K1, EDNRA, CAMK2A, LCN2,
BTG2, HMGCS1, MMP1, PIK3R1, CYP2B6, HBEGF, CD4, FCGR2A, ACTB, GSR, BIRC5, CEBPD, HSPA9, CAV1, BNIP3, ADIPOR2, MDH1, SERPINB2, VLDLR, FABP4, CXCL5, UNG, TIMP3, RAD51, ITGB1,
GCK, CDC20, WNT4, SLC1A5, SRGN, PPP3CA, MTHFD2, G0S2, FOXO1, GFAP, ALDOA, MAP2K2, COX5A, SLCO2A1, PRC1, MGP, ODC1, CITED2, BMP7, GFRA1, DNMT1, NRP1, LGALS1, NAMPT, CD74,
ACOX2, CD81, CHAC1, SLC40A1, ADRB2, RYR2, CPT2, HSPE1, EEF2, HSPA1A, GSTM1, MAPKAPK3, SLBP, PPP1R15A, HSPB1, INSR, PDIA4, PLSCR1, S1PR5, TGFB2, ASS1, MMP14, MAPK7, EMP1, HSP90B1,
AQP1, TNFRSF1A, CALCA, TOB1, PDIA3, AR, SRC, GSTT1, TUBA1A, MME, AREG, C1S, CAPN2, EEF1G, IGFBP4, SLC22A7, PCK1, FOXO3, ITGB5, CALB1, TTR, CDC25A, GAS6, DHFR, CCL3,
MKI67, SLC2A1, SLC3A2, MX1, OAS1, PLAUR, E2F1, CASP7, GSTA2, CDKN2A, IGFBP5, TRIB3, LDHB, BDKRB1, IGFBP1, SPARC, G6PC1, CALM1, TGFBR1, JUNB, GEM, TNFSF9, CSNK2A1, SLC39A8, C1QA,
TXNRD1, PKLR, NUSAP1, SERPINH1, HADH, SELP, EPHX1, H2AX, PTEN, GDF15, BSCL2, CPT1A, MARCKS, CDC42, G6PD, CASP2, SLC22A3, MAP2K6, CX3CL1, SCARB1, ALDH3A1, DCN, SLC7A5, DPP4, STAT1,
S1PR1, ATP2A2, FABP3, NFE2L1, SLPI, ACO2, S100A11, CLIC1, ATP5PO, CA2, TFRC, KIF20A, SMAD3, TNFRSF10B, CCNG2, ETFA, PTK2, CEACAM1, KLF9, ATP1A1, XIAP, ID3, DEPTOR, CCL19, CASP1,
IGFBP2, FGF21, WNT5A, ALCAM, LAMC2, VCAN, FCER1G, UQCRC1, SCD, APOB, DUSP6, MDM2, POMC, CCNG1, F7, LIF, BHLHE40, CCR2, BIRC2, PLIN2, AKAP12, ID1, NR4A1, RND3, CD40LG,
CCN1, SLC13A3, RBPMS, ACHE, PBX2, SATB1, PRDX6, KIF23, MSMO1, ESR1, LHB, RAMP2, ACP5, F5, FKBP4, EIF2S1, LDLR, IL1RN, SLC2A4, CD8A, FCGR2B, MAP1LC3B, NEDD9, IFIT1, PROC,
SLC1A3, CYP17A1, ERCC5, BAMBI, BID, FGFBP1, RHOB, TSC22D1, EFNA1, MAPK9, FGFR1, SLC2A3, USP18, RRM2B, CSRP3, TUBB2B, TK1, CASP4, KCNK5, PELO, BCL6, SMAD7, PFKFB3, NME1, DNAJB6,
ZBTB16, FKBP5, CRYAB, FADS1, HERPUD1, CTSH, AK2, BACH1, TUBA4A, ACE2, BMP4, ENO1, XBP1, SPHK1, STC2, ADAMTS1, DRD2, LAMB3, CD59, ACKR3, CAPG, PDIA6, CD9, ADRB3, GALK1,
CD36, PDK4, EGR2, ADORA1, ACAA2, TPM3, ERBB3, SP1, MGMT, GSTM3, GADD45G, CCL7, IL12B, CKAP2, IL7, EZR, TGFBI, UGT1A6, ROCK1, SFRP2, XPC, CLK1, POLB, MYH10, THBD,
CKS2, IRS2, CES2, TF, DDIT4, PHGDH, GSTO1, SLC6A12, HRAS, CTSD, AKR1C3, CKS1B, MAPKAPK2, ARG1, LCK, TUBB2A, PSAT1, SHISA5, PTP4A1, RGS2, TNFSF11, DNAJB4, STAT6, SLC6A6, GLUL,
PRKCE, COL1A2, PLD1, ITGB3, MCM5, SSR3, PENK, AXL, SLC22A4, ZFP36L1, SLC25A20, EMCN, AKAP8, PIM1, TNFRSF11B, ALDH1A1, HSD11B2, APAF1, BCL3, NEDD4L, PRKAB1, FGG, ADM, SELENOS, TRIB2,
CYC1, ACACB, ECHS1, COL6A3, TGFA, HSF1, GSTA4, CDK4, ACACA, XRCC6, HCK, GAB1, LRRFIP1, HPCAL1, ENC1, FABP1, TAC1, KIFAP3, EHHADH, PRDX1, SLC7A11, NR1D2, SLCO2B1, DGAT1, DDR1,
CCPG1, PPBP, CKB, ASNS, RAF1, CFLAR, BTG1, BECN1, GSN, SLC1A2, MED24, ANGPTL4, RHOU, SFXN1, AMHR2, GZMA, KDR, SIRT1, IGF2, SRXN1, ABCA1, BIRC3, CDC6, FEN1, H6PD,
SLC7A7, TWIST1, LRG1, CLDN7, ACOX1, MGST1, MPZL2, SAA4, RORA, POU5F1, ARG2, DNAJB9, PRKAR2B, PDHB, MAP3K7, CRIP2, SPSB1, NFIC, RPSA, CAPN1, EGF, GABRG2, MCM6, HSPA1B, IFI30,
GRK5, ETFB, UBE2K, SCARA5, ARHGDIB, NDUFS2, PER1, LBP, EIF2AK3, ITGA6, PIR, KLF2, DHRS3, CCL11, CDH2, HSP90AB1, STAT5B, LIPG, NDRG1, SOCS3, CFD, FBN1, SFN, SNAI1, CDKN1C,
ADA, RFC1, WBP2, HMGCR, KLK1, ITGAX, CNR1, IDI1, MRAS, DNAJB1, MAP3K6, CYB5A, KIF11, NUPR1, PRLR, CTSS, NEFM, PBLD, PPAN, PRTN3, MR1, SHMT1, CELF2, SLC25A10, PGRMC1,
PLN, STAT2, ALAS1, SLC16A1, TUBB, GPAM, DGAT2, TUBB3, GAST, CCR5, CASP12, CCND2, PSMD12, PXN, LAMC1, SORL1, CTSL, GAPDH, CTH, DES, ANXA4, CFHR1, CLN8, APOA1, SOD3,
BMP2, HDAC2, NOCT, PIGA, PRKCZ, MAPT, CD83, BNIP3L, CENPF, SLC2A2, RASA3, SLC4A4, AS3MT, SUCLA2, IVNS1ABP, FYN, GPT, TESK1, NR0B2, CFI, PSMC2, IFITM1, GREB1, TAT, KIF3A,
TRIM28, PDGFA, ADCY9, SMTN, GJB2, PLCG1, DNMT3B, PTGIS, MELK, GAD2, SLC20A1, FOSL2, PLG, GRB10, MATN2, P4HA1, ELF3, NTRK1, E2F5, LY6D, LGALS3, FLNB, PKNOX2, BHMT, LAMP2,
PSMA1, GSTT2, SOCS2, IL1R2, GATA3, RPS6KB1, NFATC4, ARPP19, RPA3, MSI2, PDGFB, NFIL3, LMCD1, LUM, NINJ1, SLC16A3, TMEM97, CPS1, P4HB, GRN, IGSF3, QTRT1, GGTA1P, PITPNC1, SLC25A33,
PPP1R2, NRN1, KLF13, EPHA2, TNFRSF19, ECH1, MMP12, VDAC1, NCOA3, BAG3, UCHL1, HHEX, APCS, STMN1, IFI6, GAP43, IL13, PLTP, ANGPT1, TFAP4, PLA2G4C, TRIM26, DDX27, GPX2, FST,
CXCL9, ATP1B1, HCP5, RARA, EPHX2, SLK, YBX3, TRAF3, PLP1, MACF1, ALDH1B1, TGM1, CD69, AVPR1A, KRT18, DNAJA1, FABP5, ADRB1, ADRA1B, CDKN2B, FGFR4, TFPI2, IL3, SLC12A1, MLXIPL,
COX6A1, MYL1, KITLG, CEBPA, PLA2G15, DNMBP, ARL8B, PHB1, MFGE8, NHERF1, TACC3, ANXA3, ABLIM1, MT2A, FZD5, TRPV1, MBD1, RELN, ALAS2, MAP2K3, HOMER1, TFPI, IFNGR1, SLC1A4, ACLY,
TGFB3, TXN, ACSL1, MOK, CDH16, PLK2, CYP11B2, TNFRSF9, FUBP1, PLEKHF1, SSR1, SLC7A8, CMPK2, SLC15A2, CRY1, S100A4, CDCA8, SORD, CENPE, XPA, SOCS1, HDAC1, NEFH, HNF4A, EEF1A2,
RPA1, TCN2, PTPRG, DTYMK, ANXA1, CCNB2, PHLDA3, ATF5, PTGER3, TUBB6, OSR1, LIAS, USP36, ARHGAP45, CREM, GREM2, NRG4, ABCA3, CEP68, SERTAD4, ELOVL6, GSTM2, TSC22D3, APOA4, YWHAE,
PPIA, AGTR2, CENPA, MAP4, P2RX4, ATP5F1D, DDX5, ARRB1, EI24, CRELD2, TCF3, DAXX, RPS6KA2, BLNK, TYROBP, NR1I3, FHL1, IDH2, ECT2, LEF1, PDGFRA, ZDHHC14, REG3G, PHTF1, TMEM47,
EVI2A, PLOD3, RORC, SEMA3C, PPP1CA, GBP1, FSHB, BRCA1, ETS2, ITPR1, MYH6, DRD1, ME1, MCM2, VDR, VCL, RASSF1, C1QB, GSTM4, NDRG2, FANCG, EMP2, SKAP2, COTL1, ITIH4,
FBLN2, DENND2B, SSB, NME6, ELMO1, SYP, ZEB1, RGS16, SDC1, THRA, ACADM, SLC22A1, SDS, IFI44, IFIH1, PMEPA1, CA12, PSMC6, ST13, GDF10, RUNX3, A2M, ITGA5, NVL, PGK1,
CBR1, IKBKB, TSPAN12, CBLL1, PPIB, PCBP4, GDE1, DDIT4L, RNF213, FPR1, E2F3, CYP2F1, ST3GAL5, EFNB3, ASPM, GLS, RBL2, MBP, KPNA2, AOX1, ACOT1, ISG15, SFPQ, ITGB2, GCNT2,
GLIPR1, LY96, CCN3, ACAA1, FZD7, POLG, NNT, SLC25A5, HTR1B, FGF7, EIF5, GLP1R, SKI, PLOD1, GYPA, SH3BGRL3, UGT2A3, KRAS, AQP3, FOSB, SMPD1, NFKBIE, BASP1, CDCA7, PLA1A,
PBX1, IL6R, EIF1, TM4SF1, LAPTM5, PABPC1, MT-CO2, SLC25A1, ACSL6, F10, RGS4, PBK, GLRX, SESN1, ERRFI1, LEPR, AQP9, UBC, TKT, CBR3, TCF4, NCOR1, MYB, SLC22A6, TPM1,
SORBS1, OPTN, NID1, SERINC3, DDB2, AGR2, PIK3R3, SGMS1, DBN1, DLAT, COL4A2, CDK5, IDE, SPART, ITPK1, ACIN1, RAP2B, TRIAP1, GOLM1, FDFT1, ATM, EPCAM, EREG, CXCL3, LAMB1,
PC, TRIM2, PSMB10, FSTL1, RRAS2, PCDH7, MDH2, PEPD, BMPR2, PITPNM2, CTSC, GAL, ABCC6, LIPC, WAS, GFI1, SEC23B, PRKAG2, SIVA1, CFB, MAP2, TIPARP, SLC23A2, ENDOG, PSMA5,
GPAT3, COL12A1, SPON1, EIF4G1, PRODH, ATP1B3, VDAC2, LOX, AHSP, CDK5RAP1, PRNP, RAN, MAP3K1, RAD50, PECAM1, PCK2, LCP1, TRAF6, PTPRD, PTN, ART3, HLA-DQB1, PATJ, FMOD, XRCC1,
KLF5, JUND, SERPINB5, PHYH, EPOR, IRF9, LY6E, GOT2, UGDH, STAR, CDK6, RPS6, CYP7A1, AIFM1, CCL20, PDGFRB, PTHLH, CD55, HCRT, TMPO, PIN1, ABCC5, AHCYL1, PHKB, NEUROG1,
PRKAR1B, ATG2B, PCBP3, TPD52, SLC25A25, SMC4, SLC27A1, VCP, SPRY2, ABL1, HSPA2, JUP, KIF15, TNFAIP8, SORT1, IFIT2, IL33R, AKR1A1, HSPH1, FOXN3, IFI35, CD24, TMTC2, FAM20C, TYK2,
MMP15, CNN2, CIDEB, PLA2G4A, TNFAIP3, GABRA1, LDHA, RUNX2, XRCC3, IGFBP7, PPL, PA2G4, MDK, GSTA1, PHF7, TSPAN31, RNF2, KCNE4, TMEM144, MRAP, ZBP1, SEMA3B, APOC1, LGALS3BP, PLK4,
NQO2, IDH3A, USP2, EEF1A1, HP, FGFR3, GJB1, HTR1A, TYMS, HTR2A, NR2F1, TLR3, S100B, C5, ACSL5, GTF2H1, VAV2, PPID, REV3L, EIF4EBP2, ELK3, SLC3A1, MEF2D, ANXA2, SERPINA10,
BBC3, CD38, CDKN2C, MT3, PROCR, GNB1, PDZK1, IER2, ISG20, SRM, ECEL1, ADCK2, KHDRBS3, ANXA10, SEMA4B, MAP3K5, CYP51A1, OPA1, ABTB2, CSF2RA, ATP5MF, IFI44L, KCNB1, RBM14, ARHGAP5,
DAD1, KIF5B, SDF2L1, NOX1, WARS1, TFDP1, ANXA5, CD63, HADHB, CHUK, ATP5F1B, PTGES, RXRA, PTGS1, TERT, PIK3CA, PEBP1, MCAM, DFFA, UBE2I, FABP2, HNF1A, SERPING1, TGM2, BAIAP2L1,
PMS1, ZFAND5, ABCF2, RHOBTB3, FADD, BCL2L11, KEAP1, MYOZ2, RASSF6, ACVR1B, CD6, NDUFB11, PSMB9, PSMB4, PVR, CAMK2B, EFNB2, MTTP, NDC80, FMO5, GH1, CYP7B1, CRH, ADAM19, CLMN,
LIMCH1, CDKN3, STBD1, KIF4A, PRPS1, CAP2, PLK1, TJP3, HEXA, SLC20A2, CCN4, GAS2, CYP3A7, TSPO, RAI14, PCCA, TSPAN7, ADAM17, PSAP, SFTPB, ATR, INSIG2, CYP27A1, GHR, ITGAM,
CFH, HSD17B7, ADH1A, DUSP10, INHBB, SLC25A4, MAD2L2, AGRP, GPR176, MYCT1, ING4, FAM171A1, CARM1, SH3GLB2, NPRL3, SERPINB1, SLC25A30, RGS10, CALCRL, BDH2, STEAP1, SARS1, SIRT3, SMPDL3A, UGT1A9,
HIPK2, UCP3, LIPE, FADS2, AFP, FGB, SMAD2, HSD3B2, SLC6A4, ENPP2, S100A13, AVPI1, RUNX1T1, GNB2, GALM, ZAP70, ATXN1, NEXN, HINT1, COX7B, MYOF, ST3GAL6, H1-2, HBP1, TRIM24,
MXD1, RFC3, KRT23, SERPINE2, TNNI3, GNL3, AACS, GOLGA4, TARS1, MBNL1, RUNX1, AKR7A3, INSIG1, CHEK2, TJAP1, HLA-A, IL3RA, HKDC1, NIFK, CBFA2T3, MICALL2, UBE2E1, HSPA1L, GABRB3, HMOX2,
THY1, SMAD4, OSGIN1, MYBL2, PNPLA2, ORM1, SELENOP, HNRNPAB, SLC47A1, CUX1, NEK6, SDHB, FLOT1, FNDC3B, TIPIN, NUDT4, PIGR, COX6B1, PAK2, MEX3B, XRCC5, SREBF2, TNFRSF1B, LRP1, BCAT1,
CFTR, ALPL, NAT1, OCLN, FKBP1B, N4BP2L1, CSF1R, CD53, B4GALT1, LIG1, TANK, REEP6, AGPAT3, PLXNA2, KLHL24, GHRL, ATXN3, RRAD, ADHFE1, MERTK, HLF, IFITM2, PHIP, SELE, IFRD1,
ISLR, B2M, TMEM86A, CRELD1, EIF1AY, UGT1A8, PNPT1, NR1H3, FPR2, CAPN10, DYM, PELI2, STMN3, DIP2C, SULT1A1, IL5, MAT1A, DAB2, UBD, DBP, SLC10A1, PLA2G12A, ACADSB, UBE2D2, NAV2,
TFDP2, MEST, SLC38A4, MARCKSL1, DUSP14, P4HA2, SLC25A3, NRTN, FAM107B, TRH, IL15, PYGL, ECI1, TTK, DECR1, FAM3D, SLC22A13, SH3KBP1, WDR19, MOG, CISH, EGR3, AKR1B1, CD52, OLR1,
GLB1, APOH, CAVIN2, CDO1, IFI16, KCNJ11, SPTLC3, CIRBP, MS4A6A, ACAT1, CSE1L, IL17RA, LIMA1, PKP2, SYBU, STK40, CLIP1, GAS7, DMXL2, SEMA3E, PPM1B, OPN3, METTL1, TEX261, LPIN1,
ELOVL3, LDB2, ETFDH, SLC7A10, ZFP36, GOT1, PHLDA1, MUC5AC, DUSP4, SLC22A9, CCR3, NID2, TMEM37, VAV3, SIAH2, DKK3, CSF2RB, MANF, UBE2B, LMO7, PCOLCE, ELOVL2, RCAN2, EFNB1, AURKB,
PTTG1, PTX3, SLC9A1, SLC2A5, CHEK1, LIMS2, WTAP, OAS3, STK25, MIS18BP1, ATG3, NDEL1, NRAP, INMT, CREG1, MMUT, OLFM1, IQGAP2, EIF4B, TAP1, NBL1, PPAT, SLC27A2, BRAF, NES,
RACGAP1, CLDN4, ACSL3, NR4A2, PGD, NRIP1, SLC29A1, ATP5F1A, FOLR1, E2F8, LCAT, CAMKK2, PRIM2, ATAD2, HSD17B11, PRF1, LAMP3, TRAF4, CTTN, TNS3, CDKN2D, FNBP1, HSDL2, MYO5A, ITGA10,
NPRL2, OAT, KCNH2, IL11RA, SSR4, NT5C2, CD2, HNF4G, BLMH, SLC2A6, CD27, ATP10D, MAGOH, EXOSC5, NRBP2, PNMT, ANGPTL6, PLS1, CLCN7, PKN2, NOL8, RBM17, FPGS, NAV1, TIMM10,
TYMP, ATRX, RBP4, ABCB4, SERPINA6, HNRNPU, PINK1, ASL, NR2F6, LGALS8, BMP1, FSCN1, DICER1, NF1, ESRRG, DNM1L, COL7A1, DDX17, SOAT1, MAD2L1, COL18A1, GATM, ACAT2, LTA, CHRNB2,
AVP, IL1R1, TTC23, SIPA1L1, TPD52L2, DNA2, APLNR, ACAD11, MANBA, PRPF40A, RPL36, ARHGEF12, AIF1L, SLC25A12, ERBIN, ARHGAP10, COMMD3, PECR, ACSS2, DSP, TNFRSF25, MXI1, GNA13, ABHD4, TSC1,
NLRP3, DHRS2, NET1, STEAP4, MPG, SPRR1A, MEF2A, SOX11, ITPR3, PRDX2, IRF1, NFKB2, SOX4, CST3, SQSTM1, PCSK6, YWHAH, MKNK2, AQP7, SYNE1, GSK3A, IFI27, GK, CRIP1, DBF4,
CCL8, SLCO4A1, MASP1, STK39, HSPB8, TNNT2, P2RY12, RBCK1, SLC6A14, IRAG2, CHFR, PIK3C2G, FXYD6, NAPA, MCOLN2, CCNL2, CREBBP, SP110, CCNDBP1, PREPL, ARIH2, EPHB3, STRIP2, PLIN5, STIP1,
RELB, FBXO32, WEE1, NPY1R, SLC5A3, RPS6KA5, RGS1, HSD17B6, CDA, DUSP2, GM2A, S100A10, DMBT1, SLC39A10, NR1H2, HEY1, SUCLG1, ACTN1, STOM, GPC1, CXADR, RFC5, ALDH1L1, CSAD, UBB,
PGM1, KAT2B, HIGD1A, BCAR3, MBL2, DAP, CCNL1, PLCB1, SLC1A1, ARC, PLCD4, ITGAE, MPC2, P2RX5, PTGES3, CSTF2, CD3E, EBI3, TCEAL8, CPSF6, SOX5, GPCPD1, C3AR1, PLA2G2A, MMP7,
SELENBP1, BDKRB2, C4B, COX5B, GRB14, CHAF1A, KCNJ8, NIBAN1, SLC37A1, AKT2, SPRR2D, EIF4E, SPATA17, FGF1, DROSHA, PAOX, MAFF, GABRE, MRPL18, AP2B1, HNRNPC, MAGED1, F9, ARPP21, TOR1A,
GYPC, PARP9, TM6SF1, DLGAP4, BUB3, ARHGAP24, ATP6V0A1, COPB2, SNAP29, ATF7IP, KCNN2, BOK, LXN, PDLIM1, PALLD, HAMP, ATF6, CBS, IL11, PLPP3, EP300, DUSP5, SERPIND1, F8, HPSE,
MAOB, PFKL, CAST, TP53INP1, WSB1, FOXQ1, BLM, ALOX5, CRADD, KLK8, CD5L, PXMP4, TMCC1, GSTO2, CTDSPL, SLC39A11, ERC2, GTPBP4, PLIN4, ATP9A, CYB561, PCBP1, HNF1B, PLEKHA2, LAT,
DKK1, GDNF, ERMP1, QPRT, HDHD3, PPP1R15B, PI4K2B, PTK2B, NCAPG2, RAMP1, CCT2, GAS1, PDLIM7, NR1D1, RHOA, SPATA2, CCDC59, NMRK1, SAT1, SIGMAR1, CCL4, PSMB2, ROCK2, CYP2C18, PEX11A,
MAFK, TDO2, SAA3P, CROT, SOX2, CAMK4, CYP2S1, RAB31, GAS2L3, EEIG1, FCHSD2, C8A, PRKCSH, KANK1, FZD8, ZFR, SLC43A1, CCT8, PEX19, SUV39H1, YES1, PTPRA, MYH14, ARNT, RPN1,
SEMA4D, ADSS1, SP100, SLC15A4, ASF1A, RNF14, PPM1G, RBP1, IL6ST, SLC30A1, IDH1, KLF10, DNMT3A, OLFML3, RACK1, CIDEC, HSD17B10, ADCYAP1, RPS6KA1, IER5, CSRP2, ANGPT2, CALD1, HTR2C, GUSB,
PMP22, GCLM, PCSK2, SLC38A3, CHCHD6, CASP8AP2, ATL2, LIMK1, UAP1, PPP5C, GALT, SNTG2, PFDN5, RHPN2, HOMER2, CCRL2, SEPTIN4, TIFA, FRK, PDK1, PRKAA1, ESRRA, SLC5A1, OGT, KRT1,
SLC7A2, FHIT, PDE4DIP, TNFAIP2, H1-0, GADD45B, TLR2, TMEM185B, OCIAD2, DNTT, POLM, SGCE, HP1BP3, SERPINA1, GGA3, TLCD5, HSD17B4, HOXD8, JAK1, LETMD1, RPP21, LIMD1, NUDT12, WDR54, PSENEN,
SYDE2, SCGB3A1, PIGN, PUF60, NHLRC3, CNOT1, THG1L, SH2B2, SLC35A4, SMNDC1, MAP1B, FDXR, CXCL11, MTUS1, TST, HPRT1, SNRPD1, ACVR1, TOB2, CLK4, TRIM22, NBR1, IL32, NFE2, JCHAIN,
CPB2, LMO4, ACP1, KCNAB1, SCHIP1, ENO2, RNASET2, PALMD, RNF19B, HLA-DMA, KIF14, WSB2, ROBO1, TREM2, MORF4L2, SYVN1, MSH3, PDXK, IL13RA1, MT1G, NPR3, SHCBP1, SLC16A6, COQ8A, AKR1D1,
TPI1, TNFAIP6, MGLL, CSF3, SLC29A3, HLTF, PTPRZ1, CSF3R, FLI1, LTBP2, IRF2, KDM4B, RAB27A, ITGB7, CLYBL, CBX4, PDGFRL, DNAJB5, SLC44A1, EML4, DHX58, DDB1, RPS16, PCSK9, FAT1,
GUCY1B1, AHCY, NOLC1, SPAG5, TFF3, ABCG5, DHCR24, DDC, DCTN2, MRPS23, NOC2L, TAFA5, ABCD1, PIEZO2, TXLNA, TRNP1, CHST12, UBE2J2, SLC7A6OS, SLC35B4, IGF2R, SMAD1, TRAF1, SNAI2, KYNU,
GRIA2, TCP1, ACTG2, WIPI1, PGF, CYP26A1, UBTF, OSM, ITM2B, CCAR1, ZFPM1, MALT1, GMDS, TIMP4, MFN2, DLG4, INPP5A, MMP16, CKAP2L, WDR26, TCF7, ST8SIA4, CCDC80, NPTX1, TACC2,
TRA2B, EHBP1, NCF4, EHD4, SCG2, TIMM23, PALM2AKAP2, RBBP7, OAS2, RPF1, VASN, PARVA, CDC25B, THRSP, SULF2, CRABP2, PRKG1, BAG1, PSRC1, CYP27B1, NRAS, FOXA2, CES3, CSK, OPRM1,
CYP11A1, LPAR1, CIDEA, SMOX, TSC2, MLH1, G3BP1, MEIS2, USP9X, LHX2, CTSZ, EPHA4, ABCB6, BMPER, TMED9, ARHGAP26, PCYT1A, GALNT10, JAM2, GALNT3, IRX3, MAP3K4, COL15A1, SEC24D, MAGED2,
EVL, BACH2, FCGRT, WFS1, UQCRFS1, COQ10B, RNF13, TFEC, GTF2I, DUSP3, HAT1, BAK1, PWWP3B, FCHO2, TBC1D17, TADA2A, ACAD10, SLC10A6, ALYREF, TNNI1, UPK3A, MTMR2, UGT1A10, EBP, ACADVL,
TMSB10, GPER1, GRK6, NHERF2, LRIG1, TUBB4B, PDLIM3, COX7A1, CDK2AP2, INPP1, FAM111A, TUBA8, COL5A3, EFEMP2, KLHL21, EPHB2, GNAT1, GFPT1, DEPDC1B, LTBP4, WNT11, AGL, SH3BP5, SEC62, PTPN11,
GSTZ1, GAMT, SCD5, IL23A, MAP2K4, SLC39A14, PLK3, CA3, SLC6A8, MVP, TEK, IL7R, PGR, ERCC1, ESR2, DBH, ATF2, KRT17, CGA, TPX2, ID4, PPP2CA, FMO3, MPZL1, PSMA3,
ITIH2, SFXN2, GPM6A, RPS24, JAK3, PMM1, ACSM3, HLA-C, NUP88, ITPKA, LPP, ANK1, PRDM2, GOSR2, PCYOX1, IL12RB1, RTKN, SF3B1, DPP3, FAM13A, ISG20L2, TIMM17B, ZBTB7A, PEF1, GRIN3B,
IRGM, EDA2R, TAF6, LRRFIP2, DDX23, NDUFA8, AMOT, TMPRSS4, AP2A1, ARHGAP21, INSC, ESAM, ARHGEF19, SFXN5, RPAP3, ADCK5, CEP63, CMKLR2, CES1, ACTC1, NCAM1, NR2F2, BMP6, NUCLEOLIN, PTGR1,
LSS, ADAM10, RFC2, NFYA, EXT1, MAP7, AADAC, CKAP4, CTBP2, PSMD8, MAP3K12, ARHGEF2, CDC14B, TCF12, ARL4C, NPL, MYO1E, TRA2A, PPP1R1A, HGD, CPNE8, CXXC5, OSBPL1A, NCALD, PYCR1,
SELENOM, NR5A2, F2RL1, IL12A, MAPK10, PPP1R12A, AMPD3, GLUD1, MUC1, AKR1C2, GSTK1, LTB, H1-8, VWA5A, CYP4F22, UVSSA, B9D2, LMNA, HPGD, FDPS, PSMB5, HK1, RPL6, DDAH1, GPD2,
ARHGDIA, ACOT2, LIFR, CRCP, HERC6, CCL25, DHX33, TMC7, ATXN2, VPS4A, ADCY6, NUCKS1, SERPINB8, RILPL1, FANCC, DOCK1, EXTL1, CTNND1, DAZAP1, ZC3H3, CHAD, EIF3C, ARL4D, ZFAND3, DNAJB11,
RPL32, NDUFA5, CAPNS1, KATNB1, NAB1, CD93, MCF2L, ATP6AP2, TENT4A, IRF8, CXCL16, BMI1, CNTFR, STRN4, C1QC, TPP2, SLC2A9, YPEL5, TSHZ1, GGT1, SLC25A13, CYP19A1, ENO3, ABCG8, MAP3K8,
MCM10, SPTAN1, ALDOB, ATP5MC3, PAX8, PLAC8, LRP5, CHRNA3, SNCG, POLD4, CSTA, GPD1, CD3D, TRIB1, INA, GPR137B, EDEM1, CAMP, SERP1, CYB5R3, CRYM, PTPRE, BIK, RHOBTB1, PAK3,
S1PR3, SPC25, VASP, DECR2, TNFRSF12A, ITGB4, CDCA3, FHL2, PPP1R3C, REL, IFIT3, RNF113A, PICK1, PUM2, CD8B, SLC19A3, EFNA2, SEMA3F, RAB34, FKBPL, ARTN, VWA1, ZHX3, CBR4, DNAH8,
CTDSP1, PPP1R7, CDK18, SENP5, RPL23A, SAV1, AQR, BGLAP, VPS4B, CLEC3B, RNF24, NUB1, STARD8, TRIP11, NRG1, NECTIN3, COX6C, COCH, CD82, CSTF3, DBT, TAF1D, TEF, MPEG1, NDRG4,
CLTC, MYH11, NDUFAB1, MYO6, GABARAPL1, C2, SRPX, ARAF, CYP39A1, THBS4, ITGAV, VNN1, BLVRB, FLT1, EZH2, CCNE2, HADHA, AQP4, MAFB, KCTD12, SLC12A4, EEF1D, SYN2, UBE2L3, TYRO3,
PPP1R3B, RARRES2, ARID5B, GMFB, SARDH, UBE2H, NDUFA7, ADAMTS5, PSMA6, MAP1LC3A, ESM1, PAK5, CYP2A6, LRRC47, UNKL, F13B, TUT4, APPL1, TBPL1, CANX, OGFOD1, SNRNP70, BLOC1S2, PCGF3, FLII,
MEF2C, PLCXD1, IFT27, TNFRSF18, CKM, FAU, TMEM183A, MTMR11, ST3GAL3, PYROXD2, TGDS, TGIF1, TMEM135, NEK7, MAN2B2, NOL12, NUDCD1, AFMID, FSCN3, NT5DC3, BICC1, IFT20, WBP1L, ZNF197, TUBGCP3,
C19orf12, ICE1, CD28, NSF, RAD54L, TSLP, TIMM10B, SPTLC2, ACTR3, ARRDC2, SLC26A2, ALDH4A1, SLC67A1, ACOT7, SUCLG2, NAT2, SULT2A1, NR1H4, SLC31A1, MGST3, ZWINT, ETS1, MCM7, IRF7, ACTA1,
PROM1, STAT5A, NREP, RAD51AP1, NRF1, GATA6, EHMT2, SLC25A37, NFYB, THRB, PDGFC, PLAA, DACT1, KRT15, LTBR, C1R, RABGAP1L, NUDT7, RRAS, FGL1, CD274, ENPP3, SAA2, AKIRIN2, EPB41L2,
ETFRF1, TPCN1, HERC1, GLOD4, FER, FAM171B, SLFN5, UTP4, LIMD2, SLC44A2, SLC35B2, DLL4, SH3BGRL2, CASP14, TAF12, STX17, ADPGK, INPP4A, CD247, UBAC1, FXR2, TMEM53, CYP20A1, RASIP1, CA14,
SLC30A6, ARHGEF5, CDH4, RBM19, KLF6, AGER, ALDH6A1, PRDX3, CD86, NPR1, MIF, CYFIP2, PDP1, C8B, EFHD1, PRKD3, TSKU, KCNK1, SULF1, ATP5F1E, SCGB1A1, IL10RB, KLKB1, TJP2, BAAT,
SDCBP, PSIP1, GULOP, RHOQ, SRSF3, CGREF1, RSRP1, PNPLA3, PELI1, GNMT, CHAT, DBI, RXRB, PON2, MVD, SELL, SLC12A2, ITGAL, PFN2, FANCA, HNRNPA3, RGCC, MAPK6, ADAM8, SLC13A2,
FRZB, FBXO30, DFFB, ATP5PD, ABHD2, MMD, FXYD5, NABP1, SET, PPP3R1, SERTAD1, SPARCL1, NCAPD2, ALDH9A1, UBE2L6, STX3, KYAT3, KIFC2, SUCNR1, YTHDF2, MECR, STRN, FLOT2, UBASH3B, QARS,
EID3, FOXK2, TTC7B, AIMP2, RASA2, HSPA13, STARD10, IGSF11, CREB3, JAM3, MAP4K5, DERL2, ABHD14A, TUBB1, SAP30L, SMARCAL1, ATP11C, GOLGA3, ARPC5, HPS1, RRM1, HMMR, ACTG1, CFL1, HDC,
FBXW4, ARHGEF10L, LYSMD4, PIP4P1, PPIP5K2, SETD3, KIAA0930, BCL7B, MYRF, PLA2G6, FBP2, FGL2, IMPA2, RAD23A, RANBP1, GART, CACYBP, MFAP4, CBLB, SLC16A10, STK17B, CLDN2, PYCARD, SDC4, TAGLN3,
UGCG, KIF2C, GABRB2, KCNQ4, SYT7, WNK4, PPP2R2C, CYP4F3, HLA-DMB, CPXM1, IGSF8, TMED7, TCIRG1, RND2, RNF19A, LPAR6, SLC49A4, DBNDD2, EYA3, G6PC3, RBM38, ABCA6, PEX16, NIBAN2, TMT1B,
GFRA3, TXNDC9, MNT, TRIM36, ATP11A, ATP6V1H, SOX7, SRPX2, PTOV1, PTP4A2, TMEM38B, TOM1, PNPLA7, RAB38, FKBP2, PI4KA, PSMB6, RASA1, ARCN1, RNF125, PLSCR2, TFAP2A, TM9SF2, MAPK13, FUT8,
SLC10A2, CAB39L, GYS2, OPRL1, TGFBR3, VASH1, IL16, GPSM2, RPS3, UNC5B, TM7SF2, TMT1A, MSX1, UGT1A7, TFAM, SLC19A1, DIO1, OGG1, PTH1R, FANCI, COL6A2, NASP, RPA2, CAMK2N1, EPS8,
ZEB2, ARPC1B, KDELR3, ST3GAL1, PPP2CB, DUSP8, TNNC1, CHRNA4, CDC25C, EIF3I, NCK2, MFAP5, LILRB3, E2F4, USP5, NGLY1, PPP1R13B, BPNT1, PGPEP1, EED, ZFPM2, HEG1, FBXL5, COL11A2, PRUNE1,
DNAJC21, CGGBP1, RBKS, CGN, MFNG, ORMDL3, OSBPL10, TXNDC16, EXOC4, MLF2, DR1, COX11, NDUFA9, SEC13, SLC22A17, SMPDL3B, NARF, NDUFA10, CEMIP2, PRR16, ANKRD28, STK24, STYX, UNC119, SF3B4,
SPRR2A, NFKBIB, NTF3, APBA3, LANCL1, OSBPL2, PLIN3, SOX9, UBE2E2, TOP1, MDC1, NPC1, CACNA2D1, MAP4K4, ALOX12, CDK7, NOTCH2, STK11, HSD17B12, CH25H, TPP1, GPT2, PER3, CORO1A, CMBL,
SOX18, ERBB4, TBL1XR1, CXCR6, AIFM2, S1PR4, HSD17B2, SLC24A5, PKD2L2, CYP3A43, FBXL13, HOTAIR, SMAP2, ENTPD6, SLC17A4, KLK9, TBC1D13, MADCAM1, TMEM63B, DRC4, PDX1, DCT, CRISPLD2, CLCN3, SLC18A2,
HPN, OTC, CYP8B1, ADRA1A, ELL2, ANK3, CSNK2A2, H2BC21, GSTM5, CPT1B, MBNL2, HAL, ALDOC, HAO2, HOXA10, BEX4, TMEFF1, PIK3C2B, NDUFB5, EPHB4, DCLRE1C, HLA-DRB5, SULT1A2, SOX6, IL4I1,
PPM1K, PDE4C, SIDT2, GAS2L1, HLA-G, FAM149A, MARK1, BLOC1S6, CHIC2, CTSA, MTPN, CREB3L2, KLF1, KLHL5, ICMT, MORC3, LIG3, ATP6V0B, SLC38A10, DDX50, MYRIP, SDAD1, CHDH, QTMAN, CORO1B,
MED14, OSBPL8, PID1, CD1D, BYSL, SEPTIN8, ATP5PB, RAB3C, SHROOM3, ABCG1, SKP2, NR4A3, HNMT, NRP2, ALDH5A1, INHA, DKC1, TRPV4, ENPEP, BCL10, PPP2R1A, SLIT2, TOP2B, KIF22, ATP5MC1,
GSTA3, HAVCR1, PPP1R1B, GLDC, CHI3L1, EMP3, ACO1, H19, FZD2, KAZN, IL17A, CACNA1C, SLCO1B3, KIT, LSP1, CS, RPS27L, SLC17A3, PTBP2, ARHGEF26, ADAMTS7, CD5, IL27RA, NDUFC2, ORC4,
TRIM32, MYH3, SLC7A6, LIN7B, CDYL, WDR3, TAF7, PDCD10, ARMCX2, CLCA2, CD84, SLC25A29, RHOJ, MYL4, PBX3, CDK19, PNKP, SLCO4C1, RBM4, MED10, LRPPRC, AP3D1, DET1, RIPOR2, SART1,
SLC25A45, CUL4B, GUK1, PHKA2, RPL26, RSU1, MYH2, YPEL3, NIN, GBP3, PTH, INHBE, MUCL1, TP53I3, DPYSL2, GRPEL1, H2AC6, PDPK1, WFDC2, ASPA, CHORDC1, ILK, LY9, HEMGN, BTN3A2,
BTN3A3, PEDS1, HMG20B, SLC6A3, YJU2, NEURL3, NCOA2, KLC4, ATP6V1E2, DAPK1, LAGE3, ECD, TXNDC15, EMC2, PER2, TMEM71, CNOT10, AP1AR, TRHR, SLC17A8, ATRNL1, PUS3, SHB, LILRB4, GGCX,
PES1, KRT80, CR1L, CLEC4D, DVL3, AP3M2, ULK2, RHEBL1, CLIC3, CHN1, GOLT1B, SLC24A3, SLC66A2, RRP1B, NEB, PHKG2, EIF5B, TTC39B, ATE1, MOV10, PLEK, MBD3, ZMYM3, SLC2A8, GBP4,
SELENOK, GPR146, FGFR1OP2, AIG1, VTN, HEYL, NADK, ISYNA1, PRKACB, BDH1, LOXL1, CNN1, FAH, ZBTB20, BGN, MT-CO1, PDCD4, PDYN, NPM1, PRKACA, PVALB, ENPP1, PDK2, NPC2, LOXL2,
PLS3, ANG, SPON2, EIF4A1, PSME1, SLC5A5, HCLS1, RAB3A, NUS1, GAB2, UFM1, NDUFB3, GNG12, GFPT2, NETO2, RAB15, CPEB1, BEX1, WDR6, OAZ2, WDR45, AP3M1, VIL1, PURB, SLC25A24,
MASTL, CCDC86, ECHDC2, ECHDC3, ALPK2, ASB13, SOX13, TTC39C, GOLGA2, SLC25A11, BBS9, LYSMD2, RPS6KC1, ABHD11, PCMTD1, DDX3Y, PHF14, HTR2B, NPHS1, TPD52L1, TMSB4X, EDN3, SLC34A2, ZFP36L2, OXTR,
RET, SSTR2, FOXA1, UMPS, EIF2AK2, MB, BCL2L2, AHSG, PNRC1, BCAR1, SULT1B1

Link: http://ctdbase.org/detail.go?type=disease&acc=MESH:D014652
